Organism: Homo sapiens
Source: Harmonizome dataset PFOCR Pathway Figure Associations 2024
Set type: pathway
Association: protein-pathway associations extracted from figures in published literature
Measurement: association by literature curation

Genes (7):
- AKT2 (AKT serine/threonine kinase 2)
- FAS (Fas cell surface death receptor)
- FOXO1 (forkhead box O1)
- INSR (insulin receptor)
- IRS1 (insulin receptor substrate 1)
- IRS2 (insulin receptor substrate 2)
- TG (thyroglobulin)

Gene set: PMC2631308__F1
Insulin resistance (Pathway Figure Optical Character Recognition, )
Study: PMC2631308
Link: https://pfocr.wikipathways.org/figures/PMC2631308__F1.html
